Disease: tibial aplasia-ectrodactyly syndrome
Species: Homo sapiens
Database: GenCC gene-disease validity submissions
Identifier: MONDO:0018050

Genes (1):
- BHLHA9 (basic helix-loop-helix family member a9): strong (autosomal dominant, Ambry Genetics)
